Cell type: Myofibroblast, Heart
Species: Homo sapiens
Database: CellMarker 2.0
Cell Ontology: CL:0000186
Papers: Human pre-valvular endocardial cells derived from pluripotent stem cells recapitulate cardiac pathophysiological valvulogenesis. Nature communications 2019 (PMID 31028265) | Reactivation of the Epicardium at the Origin of Myocardial Fibro-Fatty Infiltration During the Atrial Cardiomyopathy. Circulation research 2020 (PMID 32175811)
Tissue: Heart
Condition: normal

Marker genes (7):
- Fibronectin: experiment (PMID 32175811)
- TAGLN (transgelin): experiment (PMID 31028265)
- α-SMA: experiment (PMID 32175811)
- Collagen-1: experiment (PMID 32175811)
- PDGFRB (platelet derived growth factor receptor beta): reported as PDGFR; experiment (PMID 32175811)
- CD44 (CD44 molecule (IN blood group)): experiment (PMID 32175811)
- Vimentin: experiment (PMID 32175811)
